# meiotic DNA double-strand break formation (GO:0042138)

Organism: Homo sapiens
Source: miEAA, GO Annotations indirect mature

microRNAs (105):
- hsa-miR-1-3p
- hsa-miR-1200
- hsa-miR-122b-3p
- hsa-miR-1247-3p
- hsa-miR-128-3p
- hsa-miR-1292-5p
- hsa-miR-1296-3p
- hsa-miR-130b-5p
- hsa-miR-139-3p
- hsa-miR-1827
- hsa-miR-185-5p
- hsa-miR-1976
- hsa-miR-21-3p
- hsa-miR-210-3p
- hsa-miR-2110
- hsa-miR-216a-3p
- hsa-miR-221-5p
- hsa-miR-23a-5p
- hsa-miR-23b-5p
- hsa-miR-25-5p
- hsa-miR-30a-5p
- hsa-miR-3124-3p
- hsa-miR-3175
- hsa-miR-335-5p
- hsa-miR-34a-5p
- hsa-miR-3681-3p
- hsa-miR-373-3p
- hsa-miR-375-3p
- hsa-miR-3925-5p
- hsa-miR-3929
- hsa-miR-4271
- hsa-miR-4279
- hsa-miR-4306
- hsa-miR-4324
- hsa-miR-4327
- hsa-miR-4433a-3p
- hsa-miR-4446-5p
- hsa-miR-4478
- hsa-miR-4481
- hsa-miR-4510
- hsa-miR-4534
- hsa-miR-4537
- hsa-miR-455-3p
- hsa-miR-4633-3p
- hsa-miR-4644
- hsa-miR-4649-3p
- hsa-miR-4722-3p
- hsa-miR-4722-5p
- hsa-miR-4723-5p
- hsa-miR-4725-3p
- hsa-miR-4745-5p
- hsa-miR-4755-5p
- hsa-miR-4768-3p
- hsa-miR-4786-5p
- hsa-miR-4793-5p
- hsa-miR-4794
- hsa-miR-485-5p
- hsa-miR-491-5p
- hsa-miR-498-5p
- hsa-miR-5006-3p
- hsa-miR-5186
- hsa-miR-544b
- hsa-miR-5698
- hsa-miR-6077
- hsa-miR-6127
- hsa-miR-6129
- hsa-miR-6130
- hsa-miR-6133
- hsa-miR-642a-5p
- hsa-miR-6499-3p
- hsa-miR-6500-5p
- hsa-miR-6502-3p
- hsa-miR-6512-5p
- hsa-miR-6516-5p
- hsa-miR-660-3p
- hsa-miR-664a-5p
- hsa-miR-665
- hsa-miR-6727-3p
- hsa-miR-6731-5p
- hsa-miR-6747-3p
- hsa-miR-6760-5p
- hsa-miR-6780b-5p
- hsa-miR-6791-3p
- hsa-miR-6795-5p
- hsa-miR-6796-3p
- hsa-miR-6808-5p
- hsa-miR-6828-5p
- hsa-miR-6829-3p
- hsa-miR-6869-5p
- hsa-miR-6870-5p
- hsa-miR-6873-5p
- hsa-miR-6874-5p
- hsa-miR-6884-5p
- hsa-miR-6887-5p
- hsa-miR-6888-5p
- hsa-miR-6893-5p
- hsa-miR-7108-3p
- hsa-miR-7111-5p
- hsa-miR-7160-5p
- hsa-miR-8073
- hsa-miR-8082
- hsa-miR-8085
- hsa-miR-940
- hsa-miR-99a-3p
- hsa-miR-99b-3p
